Organism: Mus musculus
Source: miEAA, miRPathDB GO Biological process mature

microRNAs (1):
mmu-miR-3062-5p

microRNA set: tetrahydrobiopterin biosynthetic process
